microRNA set: cerebellar granular layer maturation (GO:0021686)
Species: Homo sapiens
Database: miEAA, GO Annotations indirect mature

microRNAs (3):
hsa-miR-26b-5p, hsa-miR-335-5p, hsa-miR-512-5p
